Transcription factor: KLF9 (KLF transcription factor 9)
Species: Homo sapiens
Database: ChEA3 tissue library, osteoblast
Content: genes co-expressed with the factor in samples of this tissue

Co-expressed genes (300):
FNBP1, COL3A1, SASH1, NCOA7, IFNGR1, RFTN1, CRTC3, SH3RF3, NID1, FSTL1, NFE2L2, LEPROT, LATS2, ZRANB1, CTTNBP2NL, PEAK1, WASL, TMEM184C, RABGAP1, REV3L, TM2D3, WBP1L, MCU, SNRK, AKT3,
MOSMO, RNF217, CDC42BPA, GSK3B, ZHX2, RNASEL, PLPP1, IGF1R, SNX18, GARRE1, KLHL42, CUEDC1, ADAMTS9, RPS6KA2, RNF13, UST, HSPG2, RNF150, MTMR10, PRKG1, ZFTA, FOXN3, SLC37A3, MIA3, TMEM43,
RAB30, CPT1A, CRISPLD2, TBC1D2B, ROCK2, ULK2, ATXN1, WWC3, TMEM168, SGMS1, ZMYND11, TCF7L2, NUB1, PTPRA, GSTA4, ANXA11, OLFML2B, GAS1, WIPF1, ZCCHC24, SUSD6, IMPACT, SAV1, FBXL3, FBXL7,
EDNRA, LMBRD1, ARHGEF7, ETFDH, GHR, PTPRG, KBTBD7, DICER1, ZBTB5, GOLPH3, DAAM2, RNF19A, DPY19L3, BMP1, RHOBTB1, ZBTB34, ANKRD50, CYTH3, ANKRD13C, SDC2, FBXO3, FBXO30, SMAD4, PLCB1, SLC2A9,
SMURF1, NFIA, TTC28, MAML2, PARVA, LPGAT1, RCBTB2, GLCCI1, KCNT2, KLHL5, FAT4, VCL, KAZN, LPP, FBN1, PDGFRB, DIXDC1, ADCY9, TBCEL, ZBTB10, RBMS1, CASTOR1, TRAPPC11, MAP3K8, INPP4A,
KIAA1217, ABHD13, STON1, MPHOSPH8, RNF103, ADAMTS10, PPM1L, MINDY2, DPP8, ID4, PLSCR4, PUM1, VCAN, ESYT2, DLG5, ZC3H12C, VN1R83P, BCL6, WNT2B, VPS36, CPD, REEP3, EPS15, CACNA1C, SMPDL3A,
ELF1, ADAMTS2, DCAF10, ENOX2, FHIP2A, ARHGEF12, PPP2R5A, COL5A2, TRIM4, HEATR5A, SSPN, SPTBN1, GULP1, VGLL3, WASF1, SKOR1, NCOA2, PPIC, ECM2, NOD1, ZNF75D, PIWIL4, SOS2, VGLL4, QKI,
SSBP2, MAN1A2, RP11-835E18.4, BIVM, FBH1, HGSNAT, C6orf89, PABIR1, KLHL20, PTPN13, ZBED3, DYM, SLC35A5, TRAF5, LAMC1, PRRX1, SGMS2, KIDINS220, JAZF1, FARP2, ELOVL5, KLHDC2, PRDM2, SLC9A9, PXK,
USP25, TTC17, TRAM1, GLUD1P3, ZFAND4, TBC1D5, TGFB3, SLC38A2, MMP16, RNF139, L3MBTL3, CYP1B1, ENDOD1, CCN2, TRAPPC9, ZNF81, RC3H2, R3HDM2, PALM2AKAP2, NCK1, KMT5B, RANBP9, RIPK1, MYOM1, MSRB3,
FAM8A1, RP11-211G3.2, FZD7, TRPA1, CYP2U1, PER1, TEKT3, VEZF1, CLCC1, MAP7D3, PIGN, NUMBL, ANO6, DLG3, C1orf198, EPS8, ADD3, SLC30A1, ANKRD13B, CPQ, ARHGAP17, WDR11, RP4-816N1.8, PCMTD2, FHL1,
KLHL9, JAK1, IDE, SIK2, RAB11FIP2, ATAD1, IL1R1, SAP30L, UBTD2, KCTD12, ALDH1L2, MAP2K5, TMEM47, NCKAP1, PCDHGA10, COL1A2, PKDCC, ZNF608, DSTN, LRRC37A16P, RP11-266L9.3, TANK, TEAD1, DAAM1, TJP1,
MED13L, LAMB2, ARHGAP23, RGL1, PPM1A, GGTLC4P, XPR1, ARHGAP21, LIMS2, ARHGAP5, NDFIP1, LHFPL6, ZSCAN21, TMEM267, ZNF12, B3GALNT2, BACE1, PLEKHM3, NR4A3, VPS26B, USP47, PRKACB, TACC1, ZHX1, OR13E1P
